AKT1
Homo sapiens, miEAA, miRTarBase mature

microRNAs (70):
- hsa-miR-518c-5p
- hsa-miR-378f
- hsa-miR-143-3p
- hsa-miR-188-5p
- hsa-miR-6873-3p
- hsa-miR-378e
- hsa-miR-193b-3p
- hsa-miR-6866-3p
- hsa-miR-138-5p
- hsa-miR-494-3p
- hsa-miR-378i
- hsa-miR-125b-5p
- hsa-miR-654-3p
- hsa-miR-99a-5p
- hsa-miR-4689
- hsa-miR-192-5p
- hsa-miR-6503-3p
- hsa-miR-637
- hsa-miR-382-3p
- hsa-miR-6824-3p
- hsa-miR-125a-5p
- hsa-miR-302c-3p
- hsa-miR-22-3p
- hsa-miR-34a-5p
- hsa-miR-422a
- hsa-miR-4742-3p
- hsa-miR-378a-3p
- hsa-miR-495-3p
- hsa-miR-302a-3p
- hsa-miR-625-3p
- hsa-miR-496
- hsa-miR-105-5p
- hsa-miR-365b-3p
- hsa-miR-409-3p
- hsa-miR-302b-3p
- hsa-miR-100-5p
- hsa-miR-542-3p
- hsa-miR-133b
- hsa-miR-126-3p
- hsa-miR-155-5p
- hsa-miR-3191-5p
- hsa-miR-451a
- hsa-miR-374b-5p
- hsa-miR-26b-5p
- hsa-miR-365a-3p
- hsa-miR-302d-3p
- hsa-miR-326
- hsa-miR-6764-3p
- hsa-miR-206
- hsa-miR-185-5p
- hsa-miR-192-3p
- hsa-miR-378c
- hsa-miR-378b
- hsa-miR-149-3p
- hsa-miR-340-5p
- hsa-miR-196b-5p
- hsa-miR-378h
- hsa-miR-378d
- hsa-miR-7110-3p
- hsa-miR-6817-3p
- hsa-miR-330-5p
- hsa-miR-19a-3p
- hsa-miR-10b-5p
- hsa-miR-184
- hsa-miR-199a-3p
- hsa-miR-185-3p
- hsa-miR-4757-3p
- hsa-miR-708-5p
- hsa-miR-4638-3p
- hsa-miR-27a-5p
